Term: ICD10:Q913
Species: Homo sapiens
Database: DISEASES (Jensen lab), knowledge channel; confidence from 1 to 5

Genes annotated directly (1):
- ABAT (4-aminobutyrate aminotransferase): confidence 5, MedlinePlus
